Organism: Homo sapiens
Source: DoRothEA, low-confidence levels D and E
Confidence scale: A (highest, curated) to E (lowest, predicted from motifs or co-expression)

Confidence E, positive mode of regulation (593):
ABCA2, ABCA7, ABCB9, ABCC9, ABCG1, ABHD16B, ABHD8, ABR, ABTB3, ACOT6, ACSL1, ACTG1, ADAM33, ADAMTS13, ADAP1, ADGRG3, ADGRG6, ADI1, ADRA1A, AGPAT4, AJUBA, AKIRIN1, AKR1D1, ALDH1L1, ALOX12,
AMER1, AMPD2, ANK1, ANKRD10, ANKRD13D, ANKS6, ANXA11, ANXA3, AP4B1, APOBEC3B, APPL1, ARHGAP44, ARHGAP45, ARHGDIG, ARK2C, ARL2, ARSG, ASMTL, ATF5, ATG16L2, ATG2A, ATG4B, ATMIN, ATP5MC1, ATP5MC2,
ATP8B2, ATPAF1, BBC3, BEGAIN, BEX2, BHMT2, BMP3, BMPER, BRCA1, BRI3, BRWD1, BSPRY, C1orf174, C1orf87, C9orf40, CAB39L, CACNA2D2, CACNA2D3, CACTIN, CALM1, CAPN1, CARHSP1, CARS1, CASR, CBFA2T3,
CBLC, CBLL1, CBX6, CCDC112, CCDC126, CCDC148, CCDC149, CCDC188, CCDC88B, CD151, CD63, CDC25A, CDCA3, CDCP1, CDH2, CDK1, CDK5, CDKN2A, CDYL2, CEACAM4, CELA2A, CENPX, CERK, CGREF1, CHD3,
CHGA, CHKB, CIAO3, CLIC4, CLSPN, CNOT11, CNTNAP3, CNTNAP3B, CPSF4, CPT1B, CPZ, CREB3L2, CRMP1, CSDC2, CSNK1D, CSNK1E, CTNNA2, CTSV, CUEDC1, DBNDD1, DCAF5, DCLRE1B, DDHD1, DDIT4L, DECR2,
DENND5B, DHDDS, DHRSX, DIABLO, DLL3, DMGDH, DNAJC21, DNAJC3, DNAJC5, DNER, DNHD1, DOCK11, DORIP1, DPCD, DRC4, DUOX1, DUOXA1, DUSP9, ECEL1, EDEM1, EEF1A2, EFCC1, EFHD1, EFHD2, EIF3H,
EIF4EBP1, EIF4G2, ELOA, EMC4, EOLA1, EPB41L3, EPPK1, EPRS1, ERBB3, ERG28, ERICH6, ERN1, ESRP2, ETNK2, EXOC3L2, F2RL1, FAAP100, FAM110A, FAM20C, FAM3A, FAXC, FBF1, FBXL12, FBXL16, FBXO42,
FDX1, FGFRL1, FHOD3, FIGNL1, FKTN, FNDC5, FRMPD3, FSTL3, FURIN, FXYD2, FZD4, GANAB, GAS6, GAS7, GBX2, GFRA2, GHDC, GIMAP5, GIPC1, GIT2, GLRB, GLRX2, GNAL, GNB5, GNG10,
GOLT1A, GPR101, GPRC5C, GPT, GRB10, GRB2, GRID1, GRIK4, GSE1, GSG1L, GSTM1, HDDC3, HERC5, HES5, HIF3A, HLA-DPB1, HPCAL1, HPS4, HS6ST1, HS6ST2, HSPB1, HSPB9, HYAL1, HYAL3, HYOU1,
ICMT, ID1, IDI1, IFT172, IGDCC3, IGFBP6, IGHMBP2, IKBKE, IL22, INA, INAFM1, INCA1, INSC, IRS1, ISL2, ISM1, ITGB8, ITPR2, JADE1, KALRN, KAT2B, KCNA5, KCNC4, KCNH3, KCNK3,
KCNK6, KCNMB3, KCNN2, KIF1A, KIF1C, KIF7, KIFC3, KLF11, KLHL42, KMT5C, KPNA4, KRI1, KRT13, LAT, LBX2, LCE3A, LGR6, LIMK2, LMTK1, LPO, LRRC32, LRRC45, LRRC4C, LRRC63, LRRFIP1,
LRRN3, LSM5, LTBP1, LYPD6, LYSMD3, LYST, MACF1, MAD1L1, MADD, MAFK, MAN1A2, MAP3K11, MAPK8IP3, MARCHF2, MARK3, MAZ, MBTD1, MCF2L, MDGA2, MDK, MEST, METAP1, MIER1, MINDY3, MISP,
MKLN1, MKNK1, MLLT11, MORC1, MORN1, MOSPD1, MPHOSPH6, MRPL14, MRTFB, MTF1, MTFR1L, MTMR4, MTSS1, MUC5B, MUCL3, MYO15A, MYO1D, MYORG, N4BP2, NADK, NAIP, NBR1, NCF4, NCKAP5L, NCOA7,
NDUFB6, NDUFV3, NECAB1, NFATC3, NHLRC4, NID1, NIP7, NMNAT2, NOD2, NOL3, NOL6, NONO, NOP56, NOTCH1, NPHP1, NPSR1, NR4A1, NUDT10, NUMA1, OAT, OAZ2, OGFOD2, OLFM1, ONECUT2, OOEP,
ORMDL3, OSBP, OSBPL3, OTUD5, P4HB, PABPC3, PAK5, PARL, PARP10, PAX8, PBX3, PDCL, PDE4D, PDE5A, PDGFRB, PDIA2, PDLIM2, PDLIM5, PDPN, PEX16, PGGHG, PHRF1, PID1, PIEZO1, PIGQ,
PIGZ, PIK3C3, PJA1, PKP4, PLEC, PLEKHG5, PLSCR2, PLXNB1, POLA2, POLL, PPARGC1B, PPFIA3, PPFIBP2, PPP1R12C, PPP1R13B, PPP1R16B, PPP1R37, PPP2R2B, PPP6R1, PRDM2, PRKAR1A, PRKAR1B, PRR5, PRUNE2, PSKH2,
PSMA1, PSMD2, PSMD6, PTCD1, PTCHD3, PTK7, PURA, PXMP2, PZP, QRFP, RAB11FIP5, RAB31, RABL2A, RABL2B, RAC3, RAP1GAP, RARG, RBM18, RBM24, REEP5, RELA, RER1, REXO1, RGMB, RGR,
RHOG, RIIAD1, RIN3, RIOX1, RIPOR2, RMI2, RNF146, RNF182, RNF216, RNF32, ROR2, RPL23A, RRAGA, RRP8, RSPO2, RTKN, RTL9, RUNX1, RUSC1, RXRA, SAMD4A, SAP130, SARM1, SAXO1, SCN1B,
SCNN1D, SCX, SDC3, SDK2, SDSL, SEMA3D, SEPTIN11, SEPTIN6, SERPINB9, SETD1B, SETDB2, SFTA3, SH2B1, SIGIRR, SKIL, SKOR1, SLA, SLA2, SLAIN1, SLC12A2, SLC20A2, SLC2A11, SLC30A8, SLC43A1, SLC44A1,
SLC44A2, SLC45A4, SLC4A11, SLC6A12, SLC7A5, SLFNL1, SLIT3, SMIM19, SNHG32, SOHLH1, SOX11, SOX15, SPAG6, SPATA31G1, SPC24, SPEN, SPG11, SRARP, SREK1, SRM, SRRD, SSH2, SSPOP, SSTR3, SSX2IP,
ST7, STAM, STXBP6, SUN1, SYDE2, SYT6, SYT8, TACC2, TAF4B, TALDO1, TAP2, TCF3, TEAD2, TEAD4, TEDC1, TENM4, TERT, TGFB1, TJP2, TLCD3B, TMEM131L, TMEM132C, TMEM170A, TMEM176B, TMEM221,
TMEM229A, TMEM41B, TMEM64, TMEM65, TMUB1, TNIP2, TOPBP1, TP53INP1, TPPP, TRAM1L1, TRAPPC10, TRIM46, TRIM65, TRPC4AP, TRPV6, TSPAN32, TTC21A, TTLL6, TUB, TUBA8, TUBB4B, TUBB6, TUFM, TXNDC11, TYW2,
U2AF2, UBE2W, UGT1A10, UGT1A8, ULBP3, UNC13A, USP12, USP14, USP36, USP5, UTP14A, VAV1, VHL, VIPR2, VMAC, VPS45, WARS2, WBP4, WDR17, WDR37, WIPF2, WNT4, WTAP, WWP2, YJU2B,
ZBED1, ZBTB16, ZBTB49, ZC4H2, ZCCHC3, ZCCHC7, ZDHHC2, ZFP30, ZFYVE9, ZKSCAN1, ZMYND11, ZNF521, ZNF652, ZNF775, ZNF839, ZNHIT1, ZSCAN26, ZSWIM8

Transcription factor: NHLH1 (nescient helix-loop-helix 1)
